LY86 (Homo sapiens): relations recorded in MSigDB transcription factor motif sets

LY86 has its expression controlled by HAND1; IRF1; IRF8; STAT1; STAT2.